GO term: Shc-EGFR complex
Species: Homo sapiens
Database: Gene Ontology annotations
Description: A protein complex that contains the epidermal growth factor receptor (EGFR) and the adaptor protein Shc, and is involved in linking EGFR activation to the p21-Ras pathway.
Identifier: GO:0070435
Parent terms: is a plasma membrane protein complex
Aspect: cellular component
Evidence codes: ISS sequence or structural similarity

Genes annotated directly (2):
- SHC1 (SHC adaptor protein 1): part of, ISS
- EGFR (epidermal growth factor receptor): part of, ISS
